Organism: Homo sapiens
Source: Harmonizome dataset CTD Gene-Disease Associations
Set type: disease
Association: gene-disease associations by manual literature curation
Measurement: association by literature curation

Genes (95):
- LPAR1 (lysophosphatidic acid receptor 1)
- TNF (tumor necrosis factor)
- CASP3 (caspase 3)
- IL6 (interleukin 6)
- CXCL8 (C-X-C motif chemokine ligand 8)
- FOS (Fos proto-oncogene, AP-1 transcription factor subunit)
- BCL2 (BCL2 apoptosis regulator)
- CYP3A4 (cytochrome P450 family 3 subfamily A member 4)
- ABCB1 (ATP binding cassette subfamily B member 1)
- CAT (catalase)
- CCL2 (C-C motif chemokine ligand 2)
- JUN (Jun proto-oncogene, AP-1 transcription factor subunit)
- TP53 (tumor protein p53)
- IFNG (interferon gamma)
- IL1B (interleukin 1 beta)
- BAX (BCL2 associated X, apoptosis regulator)
- RELA (RELA proto-oncogene, NF-kB subunit)
- PARP1 (poly(ADP-ribose) polymerase 1)
- VEGFA (vascular endothelial growth factor A)
- NR1I2 (nuclear receptor subfamily 1 group I member 2)
- ICAM1 (intercellular adhesion molecule 1)
- MMP9 (matrix metallopeptidase 9)
- MAPK1 (mitogen-activated protein kinase 1)
- CASP8 (caspase 8)
- MMP2 (matrix metallopeptidase 2)
- LOX (lysyl oxidase)
- ABCC3 (ATP binding cassette subfamily C member 3)
- RHOA (ras homolog family member A)
- MYC (MYC proto-oncogene, bHLH transcription factor)
- INA (internexin neuronal intermediate filament protein alpha)
- GSTP1 (glutathione S-transferase pi 1)
- MAPK3 (mitogen-activated protein kinase 3)
- JAK1 (Janus kinase 1)
- CASP9 (caspase 9)
- AGT (angiotensinogen)
- SLC22A1 (solute carrier family 22 member 1)
- HSPA5 (heat shock protein family A (Hsp70) member 5)
- NOS2 (nitric oxide synthase 2)
- APP (amyloid beta precursor protein)
- AKT1 (AKT serine/threonine kinase 1)
- NREP (neuronal regeneration related protein)
- CXCL10 (C-X-C motif chemokine ligand 10)
- CYP1A1 (cytochrome P450 family 1 subfamily A member 1)
- BID (BH3 interacting domain death agonist)
- MPO (myeloperoxidase)
- IGF1 (insulin like growth factor 1)
- UCP1 (uncoupling protein 1)
- PPARG (peroxisome proliferator activated receptor gamma)
- ABCB11 (ATP binding cassette subfamily B member 11)
- ATF3 (activating transcription factor 3)
- TGFB1 (transforming growth factor beta 1)
- EGFR (epidermal growth factor receptor)
- PTGS2 (prostaglandin-endoperoxide synthase 2)
- CCL5 (C-C motif chemokine ligand 5)
- ACO2 (aconitase 2)
- GFAP (glial fibrillary acidic protein)
- MAPK8 (mitogen-activated protein kinase 8)
- CCND1 (cyclin D1)
- HSPD1 (heat shock protein family D (Hsp60) member 1)
- CCL4 (C-C motif chemokine ligand 4)
- SOD2 (superoxide dismutase 2)
- IFRD1 (interferon related developmental regulator 1)
- SUCLG1 (succinate-CoA ligase GDP/ADP-forming subunit alpha)
- EIF2AK3 (eukaryotic translation initiation factor 2 alpha kinase 3)
- NR3C1 (nuclear receptor subfamily 3 group C member 1)
- BCL2L1 (BCL2 like 1)
- GAPDH (glyceraldehyde-3-phosphate dehydrogenase)
- PLAT (plasminogen activator, tissue type)
- ABCC2 (ATP binding cassette subfamily C member 2)
- FDFT1 (farnesyl-diphosphate farnesyltransferase 1)
- S100A9 (S100 calcium binding protein A9)
- BNIP3 (BCL2 interacting protein 3)
- DUSP1 (dual specificity phosphatase 1)
- EGR1 (early growth response 1)
- S100A8 (S100 calcium binding protein A8)
- SFTPB (surfactant protein B)
- THBS1 (thrombospondin 1)
- S1PR1 (sphingosine-1-phosphate receptor 1)
- ATP7A (ATPase copper transporting alpha)
- CCL3 (C-C motif chemokine ligand 3)
- NFKBIA (NFKB inhibitor alpha)
- PRL (prolactin)
- DDIT3 (DNA damage inducible transcript 3)
- PPARA (peroxisome proliferator activated receptor alpha)
- SBSPON (somatomedin B and thrombospondin type 1 domain containing)
- SGK1 (serum/glucocorticoid regulated kinase 1)
- IL4 (interleukin 4)
- CXCR4 (C-X-C motif chemokine receptor 4)
- XBP1 (X-box binding protein 1)
- SELL (selectin L)
- HDC (histidine decarboxylase)
- CREB1 (cAMP responsive element binding protein 1)
- ID2 (inhibitor of DNA binding 2)
- ABCC1 (ATP binding cassette subfamily C member 1 (ABCC1 blood group))
- ANXA4 (annexin A4)

Gene list: Olfaction Disorders
Link: http://ctdbase.org/detail.go?type=disease&acc=MESH:D000857
